GO term: positive regulation of neutrophil degranulation
Species: Homo sapiens
Database: Gene Ontology annotations
Description: Any process that activates or increases the frequency, rate or extent of neutrophil degranulation.
Identifier: GO:0043315
Synonyms: positive regulation of neutrophil granule exocytosis; up regulation of neutrophil degranulation; up-regulation of neutrophil degranulation; upregulation of neutrophil degranulation
Parent terms: is a positive regulation of myeloid leukocyte mediated immunity; is a positive regulation of leukocyte degranulation; is a regulation of neutrophil degranulation; is a positive regulation of immune response
Regulates: positively regulates neutrophil degranulation
Aspect: biological process
Evidence codes: IBA biological aspect of ancestor; IGI genetic interaction

Genes annotated directly (3):
- ITGB2 (integrin subunit beta 2): involved in, IGI with ITGAM, CD177 PMID:21193407
- CD177 (CD177 molecule): involved in, IGI with ITGB2, ITGAM PMID:21193407; IBA
- ITGAM (integrin subunit alpha M): involved in, IGI with ITGB2, CD177 PMID:21193407
